# regulation of bile acid secretion

Organism: Mus musculus
Source: Gene Ontology annotations
Aspect: biological process
Evidence codes: IMP mutant phenotype; ISO sequence orthology; ISS sequence or structural similarity

Any process that modulates the frequency, rate or extent of the controlled release of bile acid from a cell or a tissue.

Genes annotated directly (5):
- Ces1a (carboxylesterase 1A): involved in, ISO
- Ces1e (carboxylesterase 1E): involved in, ISO
- Ces1f (carboxylesterase 1F): involved in, ISO
- Ces1g (carboxylesterase 1G): involved in, ISS
- Cldn2 (claudin 2): involved in, IMP PMID:25068494

Further genes annotated to more specific terms (2):
- Abcb11 (ATP-binding cassette, sub-family B member 11)
- Tnf (tumor necrosis factor)

Identifier: GO:0120188
Parent terms: is a regulation of organic acid transport; is a regulation of secretion
Regulates: regulates bile acid secretion
Child terms with annotated genes: positive regulation of bile acid secretion (1); negative regulation of bile acid secretion (1)
